GO0001783 b cell apoptotic process
Rattus norvegicus, miEAA, miRWalk GO mature

microRNAs (4):
- rno-miR-221-3p
- rno-let-7a-5p
- rno-miR-18a-5p
- rno-miR-222-3p
